Organism: Homo sapiens
Source: miEAA, miRBase Seed family mature

microRNAs (1):
- hsa-miR-4264

microRNA set: CUCAGUC
